CREB3L2 (cAMP responsive element binding protein 3 like 2)
Homo sapiens, TFLink, small- and large-scale evidence

Targets (126):
WRAP53, SERP1, TTC1, PPP2R5E, CD164, RPL8, EIF2A, RPL37, TARS1, SRRM5, SNRPD3, ARMH4, LNP1, ZNF687, LAPTM4A, CWC22, NSA2, KDM8, SREK1IP1, SPATA46, LSM8, NCSTN, TUBA1B, GFM2, WDR89,
ZRANB2, MRPL17, PTBP1, DMAP1, RECQL, AP2B1, ZNF460, HBP1, HMGCS1, PTCD2, MAP3K14, H2BC15, DUT, MRPL27, ISY1, ZSWIM1, ZNF581, EIF2AK3, ALKBH7, WDR11, NR1D1, CCDC59, ARID4A, ZNF561, NOL6,
IRGQ, RPL27, SZT2, CEP63, NME1, FNTB, ADPRHL1, SLC52A3, HNRNPA1, TRMT13, GUCD1, CFAP298-TCP10L, SF3A3, ABCB8, GOLT1B, SP1, SEC23B, FAM53C, TBC1D8B, PJA2, PRKCI, TM9SF4, SEC24C, BBS4, PRKAR1A,
COPZ1, PDCD10, FKBP14, RBM39, DRC9, CLDN4, CAGE1, DNM2, NME2, EIF2B5, SPTLC2, MAGOHB, CWC27, POC5, RPL35A, AURKB, ANAPC13, RFX1, METTL25, CCDC66, MORF4L2, H4C1, NOP16, BPGM, ZNF576,
ZNF580, EFCAB6, CNOT2, CFAP298, RPA2, EME1, PLEKHA8, TIMM9, H2AC12, KIAA0586, COPA, CASD1, MED8, RIOK1, FLAD1, SPAG7, GOLGB1, ZNF394, ZNF165, SERPINI1, MRPS27, TOMM70, CIC, HIGD2A, RACK1,
DSN1
